Organism: Xenopus tropicalis
Source: Gene Ontology annotations
Aspect: biological process
Evidence codes: IBA biological aspect of ancestor; IEA electronic annotation; IMP mutant phenotype

Genes annotated directly (2):
- fxr1 (FMR1 autosomal homolog 1): acts upstream of or within, IMP PMID:32328638
- speg (striated muscle enriched protein kinase): acts upstream of or within, IEA

Genes annotated directly: involved in, IBA (5):
ldb3, pdlim4, pdlim1, pdlim5, pdlim3

Further genes annotated to more specific terms (91):
tmem204 msc mkx acta1 mylk2 tnnt1 XB5889096 dysf trim72 dysfl flii nkd1 myog dock5 foxp2 alpk3 lmod3 myom2 myl11 dmd.3 myod1 des myl2 snx25 neurl2
krt8 tmod3 mrtfb megf10 tcf21 csrp1 klhl40 ky myof nebl LOC100487361 srf actn4 fmr1 tnnt3 selenon mstn.2 myorg mybpc2 LOC101730218 actn3 LOC105948415 mybpc1 myom1 ppp2r3a
csrp2 lmod2 myf6 fhod3 dock2 pgm5 actn1 myocd popdc1 mybph myl9 mstn myos itgb1 dag1 nrap nrg1 tmod2 ninj1 lbx1 ctnnd1 csrp3 popdc2 tbx6 actn2
myom3 myf5 tnnt2 tmem182 fhl1 obscn mylk3 mrtfa tcap ttn mybpc3 LOC101730654 hmcn1 popdc3 sgcb dock1

GO term: muscle structure development
The progression of a muscle structure over time, from its formation to its mature state. Muscle structures are contractile cells, tissues or organs that are found in multicellular organisms.
Identifier: GO:0061061
Parent terms: is a animal gross anatomical part developmental process
Child terms with annotated genes: muscle organ development (36); somatic muscle development (2); muscle cell differentiation (64); myoblast differentiation (1)
